Gene list: PMC8792531-13073 2022 1013 MOESM6 ESM.xlsx-8 HEK SARS RI 0 01 FDR 0 25-SARS-Co-V2 Reinfection MOI 0 01 EPHA3
Species: Homo sapiens
Database: Enrichr library Rummagene kinases
Study: PMC8792531
Set type: gene sets mined from supplementary tables of open-access papers
Resource: https://rummagene.com/

Genes (52):
- ALG5 (ALG5 dolichyl-phosphate beta-glucosyltransferase)
- ALG9 (ALG9 alpha-1,2-mannosyltransferase)
- ARVCF (ARVCF delta catenin family member)
- BAX (BCL2 associated X, apoptosis regulator)
- CARM1 (coactivator associated arginine methyltransferase 1)
- CCDC28A (coiled-coil domain containing 28A)
- CCM2 (CCM2 scaffold protein)
- CLEC16A (C-type lectin domain containing 16A)
- DEPDC5 (DEP domain containing 5, GATOR1 subcomplex subunit)
- DISP2 (dispatched RND transporter family member 2)
- DNAH2 (dynein axonemal heavy chain 2)
- DNM2 (dynamin 2)
- EDC4 (enhancer of mRNA decapping 4)
- EPN1 (epsin 1)
- ERGIC3 (ERGIC and golgi 3)
- ERICH6B (glutamate rich 6B)
- FBXW10 (F-box and WD repeat domain containing 10)
- FBXW10B (F-box and WD repeat domain containing 10B)
- FLVCR2 (FLVCR choline and putative heme transporter 2)
- GUCY2D (guanylate cyclase 2D, retinal)
- IGSF11 (immunoglobulin superfamily member 11)
- INTS12 (integrator complex subunit 12)
- INTS6 (integrator complex subunit 6)
- ITFG2 (integrin alpha FG-GAP repeat containing 2)
- KBTBD7 (kelch repeat and BTB domain containing 7)
- LYSET (lysosomal enzyme trafficking factor)
- MPLKIP (M-phase specific PLK1 interacting protein)
- NAGPA (N-acetylglucosamine-1-phosphodiester alpha-N-acetylglucosaminidase)
- NEFL (neurofilament light chain)
- PAN3 (poly(A) specific ribonuclease subunit PAN3)
- PDIA6 (protein disulfide isomerase family A member 6)
- PKHD1L1 (PKHD1 like 1)
- POM121L12 (POM121 transmembrane nucleoporin like 12)
- RAB33B (RAB33B, member RAS oncogene family)
- RBM14 (RNA binding motif protein 14)
- RBM14-RBM4 (RBM14-RBM4 readthrough)
- RFX7 (regulatory factor X7)
- RFXAP (regulatory factor X associated protein)
- RNF7 (ring finger protein 7)
- SCAF4 (SR-related CTD associated factor 4)
- SLC12A5 (solute carrier family 12 member 5)
- SLC30A1 (solute carrier family 30 member 1)
- SLC33A1 (solute carrier family 33 member 1)
- SLC36A1 (solute carrier family 36 member 1)
- SMCHD1 (structural maintenance of chromosomes flexible hinge domain containing 1)
- TBC1D7 (TBC1 domain family member 7)
- THAP7 (THAP domain containing 7)
- TLNRD1 (talin rod domain containing 1)
- TP53 (tumor protein p53)
- VAC14 (VAC14 component of PIKFYVE complex)
- XRN1 (5'-3' exoribonuclease 1)
- ZNF287 (zinc finger protein 287)
